# ZNF461 (zinc finger protein 461)

Organism: Homo sapiens
Source: ChEA3 tissue library, lung
Content: genes co-expressed with the factor in samples of this tissue

Co-expressed genes (300):
FADS6, MTND2P12, CMB9-22P13.1, USP9YP3, AC073065.3, RP11-339B9.1, ZNF716, IZUMO1, RP11-390M11.1, MYL10, FAM153CP, ZNF684, ATF4P3, RP11-23E10.4, BTBD10P1, MTND4P30, C1orf167, MAP1LC3C, KCNA7, LRRD1, RP11-365F18.3, GS1-466O4.5, IZUMO2, IGLVI-42, RP1-60G11.1,
CTC-539A10.7, USP9YP17, RP11-863N1.4, BNIP3P28, ELOCP4, AC004953.1, TRBV5-2, ZNF567, IGLV3-31, DLGAP5P1, RP11-485B17.12, BPY2DP, RP11-108F14.1, RP11-401E14.3, RP11-373F14.1, PNPLA4P1, RP11-25L5.2, RP11-541G7.4, ELOCP14, ELOCP7, MYH3, RP11-5C23.4, MTND1P1, RP11-567B20.1, TSPY16P,
RP11-450H5.3, MTCYBP6, MTND3P8, RP11-32B5.4, TMEM191C, RP11-483E23.10, RP11-373F14.2, TSEN15P3, RP4-655C5.7, RP11-1437A8.7, RP11-23E10.7, RP11-564H18.1, RP11-586K12.5, RP11-160K17.1, RP11-441G8.1, USP9YP24, RAB9AP1, RAB9AP3, RP11-586K12.7, AC009491.1, TSPY21P, CH17-184J24.5, RP11-1236K1.11, IGHVIII-5-1, AC005042.1,
AC006499.9, AC008622.1, AC008641.1, AC011380.1, AC012363.1, AC015818.6, AC016734.1, AC018902.1, AC022210.1, AC026449.1, AC055866.1, AC063956.1, AC063956.2, AC069499.1, AC073130.2, AC104581.1, AC105009.1, AL049872.1, AL135842.1, AL138751.1, AL158839.1, AL356135.1, AP001888.1, CH17-184J24.2, CH17-184J24.3,
CH17-184J24.4, CH17-220P3.1, CH17-220P3.2, CH17-220P3.3, CR759815.1, CR847794.1, GU182354.3, GU182354.5, GU182358.3, IGHD1-1, IGHD1-14, IGHD1-20, IGHD1-26, IGHD1-7, IGHD1OR15-1A, IGHD1OR15-1B, IGHD2-21, IGHD4-11, IGHD4-17, IGHD4-23, IGHD4-4, IGHD4OR15-4A, IGHD4OR15-4B, IGHD5-12, IGHD5-18,
IGHD5-24, IGHD5-5, IGHD5OR15-5A, IGHD5OR15-5B, IGHD6-13, IGHD6-19, IGHD6-25, IGHD6-6, IGHD7-27, IGHVIII-22-2, NMTRS-TGA3-1, RP1-66C13.2, RP11-1437A8.2, RP11-145M9.2, RP11-147B8.3, RP11-157B13.10, RP11-23E10.5, RP11-324E6.8, RP11-453N3.7, RP11-467N20.8, RP11-468N14.8, RP6-166C19.17, RP6-166C19.18, RP6-166C19.20, RP6-166C19.23,
TRBD1, TRDD1, TRDD2, TRDD3, TRIM60P10Y, WI2-1043J20.1, IGHD2OR15-2A, IGHD2OR15-2B, CTD-2526L21.2, IGLVVII-41-1, AP000457.2, RP11-483E23.12, RP11-536P16.11, AC010086.5, RP11-359P18.6, WI2-2221J1.1, RP1-66C13.1, AC097463.2, GNG5P5, CTD-3216D2.4, ELOCP13, RP11-790L1.3, RP11-395E19.5, MTND3P3, AC126407.1,
RP5-1014O16.9, RP11-296L20.1, RPS27P18, RP11-733D4.2, CTD-2579N5.4, HNRNPDLP3, IGHVIII-67-3, USP9YP22, KRTAP9-10P, MTCO1P56, RP4-562D20.2, RP5-1114G22.1, RP11-338I24.1, AC127391.3, RPL35AP12, TRIAP1P1, RP11-31A23.1, RP1-37N7.7, ELOCP5, FAM90A22, AL162426.1, IGHD3OR15-3A, IGHD3OR15-3B, RP11-435I10.6, RP11-552E4.4,
HMGB1P22, RP11-17E15.1, RP13-526J3.1, RP11-109F19.1, OR4X7P, IGLVVI-22-1, MTND4LP25, CYP2C59P, IGHVII-1-1, RP11-24P24.1, RP11-213N20.1, SNRPGP7, RP11-358N4.5, HLA-DQB3, SNX3P1Y, OR7G15P, RP11-281H11.2, RP11-809F4.4, RP11-397K18.1, CT476828.1, CT476828.10, CT476828.12, CT476828.13, CT476828.14, CT476828.16,
CT476828.17, CT476828.18, CT476828.19, CT476828.2, CT476828.23, CT476828.24, CT476828.25, CT476828.3, CT476828.4, CT476828.6, CT476828.9, RP11-344N17.13, RP11-1299A16.1, CYP3A137P, CTC-258N23.3, RP5-1021I20.7, KRTAP19-10P, CTD-2230M5.1, UBE2V1P10, RP13-483F6.2, RP11-157B13.1, RP11-157B13.14, CHEK2P4, RPS29P26, RP11-474O21.2,
RP11-139F9.1, AC010154.2, TRAPPC2P4, IGLJ4, AC027124.3, RP11-1O2.2, NDUFB4P7, FXYD6P3, MRPS18BP1, DEFA11P, AL133475.1, FCF1P9, DEFB108A, IGLVIV-53, KRTAP19-2, RP11-386D6.3, KRTAP20-4, RP11-569H17.1, RP13-34L8.7, RP11-331O9.2, IGKV3D-34, RP11-110F24.1, AC008834.2, AC017019.1, RP11-74M13.3,
MTCO1P44, RP11-100N3.2, AC092628.3, SS18L2P2, CT476828.15, CT476828.7, CT476828.8, CYP3A54P, RP11-654C22.1, RP11-118M12.1, RP11-492L8.1, RP11-19P22.3, RP11-762J3.1, IGKV2D-36, RP11-23B5.2, RP11-686N4.1, MED13P1, MRPL57P1, MTCYBP9, USP9YP12, MED15P3, RP11-164O23.5, RP11-543F8.3, RP11-657G5.2, USP9YP33
